Gene set: Norovirus Hu/Norwalk/10160/2009/VNM NTPase (gene: POL)
Species: Homo sapiens
Database: Enrichr library Virus-Host PPI P-HIPSTer 2020
Set type: human proteins that interact, or are predicted to interact, with a virus or viral protein
Resource: http://phipster.org/

Genes (18):
- APP (amyloid beta precursor protein)
- BAG3 (BAG cochaperone 3)
- BRCA1 (BRCA1 DNA repair associated)
- GRB2 (growth factor receptor bound protein 2)
- HSPA4 (heat shock protein family A (Hsp70) member 4)
- PKM (pyruvate kinase M1/2)
- SFN (stratifin)
- SRC (SRC proto-oncogene, non-receptor tyrosine kinase)
- STAT1 (signal transducer and activator of transcription 1)
- STAT3 (signal transducer and activator of transcription 3)
- TAP2 (transporter 2, ATP binding cassette subfamily B member)
- VCP (valosin containing protein)
- YWHAB (tyrosine 3-monooxygenase/tryptophan 5-monooxygenase activation protein beta)
- YWHAE (tyrosine 3-monooxygenase/tryptophan 5-monooxygenase activation protein epsilon)
- YWHAG (tyrosine 3-monooxygenase/tryptophan 5-monooxygenase activation protein gamma)
- YWHAH (tyrosine 3-monooxygenase/tryptophan 5-monooxygenase activation protein eta)
- YWHAQ (tyrosine 3-monooxygenase/tryptophan 5-monooxygenase activation protein theta)
- YWHAZ (tyrosine 3-monooxygenase/tryptophan 5-monooxygenase activation protein zeta)
